Organism: Caenorhabditis elegans
Source: WormBase anatomy annotations

Genes expressed here (2):
- lon-3 (Cuticle collagen lon-3): WBPaper00005272
- mcm-4 (DNA replication licensing factor mcm-4): WBPaper00037904

Structure: H1R.a
post-embryonic cell of pedigree H1R.a
Identifier: WBbt:0007149
Parent terms: is a post-embryonic cell
